GO term: regulation of body fluid levels
Species: Sus scrofa
Database: Gene Ontology annotations
Description: Any process that modulates the levels of body fluids.
Identifier: GO:0050878
Parent terms: is a regulation of biological quality
Child terms with annotated genes: body fluid secretion (19); hemostasis (69); regulation of urine volume (5); regulation of saliva secretion (5); multicellular organismal-level water homeostasis (10); regulation of mucus secretion (2); regulation of pancreatic juice secretion (2); regulation of hemostasis (40); regulation of lactation (1)
Aspect: biological process
Evidence codes: IEA electronic annotation

Genes annotated directly (1):
- EPHB2 (EPH receptor B2): involved in, IEA

Further genes annotated to more specific terms (134):
ADAMTS18 ADM ADM2 ADM5 ADRA2A ADRA2B ADRA2C ADTRP ALOX12 ALOX12B ANGPT1 ANGPT2 ANGPT4 ANGPTL1 ANGPTL2 ANGPTL3 ANGPTL4 ANGPTL6 ANGPTL7 APOE APOH AQP1 AQP2 AQP5 AVPR2
AXL BLOC1S4 BPIFA1 C1QTNF1 CD40LG CD9 CEL CFTR CHRM1 CHRM3 CPB2 CSN2 CSN3 EMILIN2 ENPP4 ENTPD1 ERBB4 F10 F11 F12 F13A1 F13B F2 F2R F2RL1
F2RL2 F2RL3 F3 F5 F7 F8 F9 FERMT3 FGA FGB FGF10 FGG FGL1 FN1 FOXA2 FOXB1 GATA1 GP1BB GP5 GP9 GPAT4 HAS2 HGFAC HPSE HRG
ITGB3 ITPR3 KLKB1 KNG1 LOC100520680 MPIG6B NEUROG1 NFE2L2 NR1H3 OPRK1 OXTR P2RY1 P2RY12 P2RY2 PDGFB PDGFRA PEAR1 PLAU PLG PPIA PRICKLE1 PRL PROC RAP2B RASA3
SCNN1A SCNN1B SCNN1G SERPINC1 SERPIND1 SERPINE1 SERPINE2 SERPINF2 SH2B3 SLC4A9 SRC STAT5A STAT5B STXBP1 STXBP3 TFPI TFPI2 THBD THBS1 TIFAB TMX1 TPH1 TREML1 TRPV5 TUBB1
TYRO3 UBASH3B VAMP8 VKORC1 VTN VWF WFS1 WNK3 ZBTB7B
